Structure: adrenal gland (part 2 of 5)
Species: Mus musculus
Database: Alliance of Genome Resources curated wild-type expression
Identifier: EMAPA:18426
Parent terms: is a endocrine gland
Child terms with annotated genes: adrenal cortex (149); adrenal medulla (233); adrenal gland capsule (1); adrenal gland X zone (2); nasal gland (24)
Aspect: anatomical structure

Genes expressed here, continued:
- Copg1: (TS22, RNA in situ) PMID:14681479
- Cops2 (COP9 signalosome subunit 2): (TS28, western) PMID:15183309
- Cops5: (TS28, western) PMID:15183309
- Cops7a: (TS28, knock-in reporter) PMID:24194600
- Coq2 (coenzyme Q2 4-hydroxybenzoate polyprenyltransferase): (TS28, knock-in reporter) PMID:24194600
- Coq8b: (TS28, knock-in reporter) PMID:24194600
- Cox15: (TS28, knock-in reporter) PMID:24194600
- Cox4i1: (TS22, RNA in situ) PMID:14681479; (TS28, knock-in reporter) PMID:24194600; 1 more
- Cox4i2: (TS22, RNA in situ) PMID:14681479
- Cox6a1: (TS22, RNA in situ) PMID:14681479
- Cox6b1: (TS22, RNA in situ) PMID:14681479
- Cox6c: (TS22, RNA in situ) PMID:14681479
- Cox7b: (TS22, RNA in situ) PMID:14681479
- Cox7c (cytochrome c oxidase subunit 7C): (TS22, RNA in situ) PMID:14681479; (TS28, knock-in reporter) PMID:24194600
- Coxfa4: (TS22, RNA in situ) PMID:14681479; (TS23, RNA in situ) PMID:21267068
- Cp: (TS28, knock-in reporter) PMID:24194600; (TS28, RT-PCR)
- Cpd: (TS22, RNA in situ) PMID:14681479
- Cpe: (TS22, RNA in situ) PMID:14681479
- Cpt1a: (TS23, RNA in situ) PMID:21267068; (TS22, RNA in situ) PMID:14681479
- Cpt1c: (TS22, RNA in situ) PMID:14681479; (TS28, knock-in reporter) PMID:24194600
- Cpt2 (carnitine palmitoyltransferase 2): (TS22, RNA in situ) PMID:14681479
- Cpxm1: (TS22, RNA in situ) PMID:14681479
- Cr1l: (TS28, RT-PCR); (TS28, knock-in reporter) PMID:24194600
- Crb1: (TS22, RNA in situ) PMID:14681479
- Creld2: (TS28, knock-in reporter) PMID:24194600
- Crhbp: (TS28, RT-PCR) PMID:21050473
- Crhr2: (TS28, RT-PCR) PMID:15514029; (TS28, RT-PCR) PMID:21050473
- Crim1: (TS23, knock-in reporter) PMID:17106887
- Crip1: (TS28, RT-PCR)
- Cript: (TS28, knock-in reporter) PMID:24194600
- Cryaa: (TS22, RNA in situ) PMID:12466854
- Cryzl1: (TS22, RNA in situ) PMID:14681479
- Cs: (TS22, RNA in situ) PMID:17626619
- Csgalnact1: (TS22, RNA in situ) PMID:14681479
- Csk: (TS28, knock-in reporter) PMID:24194600
- Csl: (TS22, RNA in situ) PMID:14681479; (TS22, RNA in situ) PMID:17626619
- Csnk1a1 (casein kinase 1, alpha 1): (TS23, RNA in situ) PMID:21267068
- Csnk2a1 (casein kinase 2, alpha 1 polypeptide): (TS28, RT-PCR)
- Csnk2a2: (TS22, RNA in situ) PMID:14681479; (TS23, RNA in situ) PMID:21267068
- Cspp1: (TS28, RT-PCR) PMID:17431699
- Csrp1 (cysteine and glycine-rich protein 1): (TS22, RNA in situ) PMID:14681479
- Cstb: (TS22, RNA in situ) PMID:14681479; (TS22, RNA in situ) PMID:12466854
- Ctcf: (TS28, RT-PCR)
- Ctdsp1: (TS28, knock-in reporter) PMID:24194600
- Ctdspl: (TS28, knock-in reporter) PMID:24194600
- Ctdspl2: (TS28, knock-in reporter) PMID:24194600
- Ctf1: (TS23, immunohistochemistry) PMID:8625793
- Cth: (TS22, RNA in situ) PMID:14681479
- Ctnna1: (TS22, RNA in situ) PMID:14681479
- Ctnna2: (TS22, RNA in situ) PMID:14681479
- Ctnnb1 (catenin beta 1): (TS28, RT-PCR); (TS23, RNA in situ) PMID:21267068; 1 more
- Ctnnbip1 (catenin beta interacting protein 1): (TS28, knock-in reporter) PMID:24194600
- Ctps2: (TS22, RNA in situ) PMID:14681479
- Ctsc: (TS28, RT-PCR)
- Ctsf: (TS23, RNA in situ) PMID:21267068
- Ctso: (TS28, knock-in reporter) PMID:24194600
- Cul1: (TS28, western) PMID:10531039
- Cul4a: (TS28, knock-in reporter) PMID:24194600
- Cul5: (TS28, knock-in reporter) PMID:24194600
- Cux1: (TS22, RNA in situ) PMID:14681479
- Cxcl12: (TS22, RNA in situ) PMID:14681479; (TS28, knock-in reporter) PMID:24194600; 1 more
- Cxcr3: (TS28, RT-PCR)
- Cxxc4: (TS23, RNA in situ) PMID:21267068
- Cyb561: (TS28, knock-in reporter) PMID:24194600
- Cyb5b: (TS23, RNA in situ) PMID:21267068
- Cyb5d1: (TS28, knock-in reporter) PMID:24194600
- Cyb5d2: (TS28, RT-PCR) PMID:19968755; (TS28, knock-in reporter) PMID:24194600
- Cyb5r3: (TS28, knock-in reporter) PMID:24194600
- Cybb: (TS28, RT-PCR)
- Cyp11a1: (TS24, RNA in situ) PMID:10861000; (TS26, RNA in situ) PMID:10861000; 12 more
- Cyp11b1: (TS25, RNA in situ) PMID:10861000; (TS22, RT-PCR) PMID:7588219; 9 more
- Cyp11b2: (TS28, RT-PCR) PMID:7588219; (TS23, RT-PCR) PMID:7588219; 2 more
- Cyp17a1: (TS22, RT-PCR) PMID:7588219; (TS22, RNA in situ) PMID:14681479; 6 more
- Cyp1b1: (TS22, RNA in situ) PMID:14681479
- Cyp21a1: (TS23, RT-PCR) PMID:7588219; (TS28, RT-PCR) PMID:7588219; 3 more
- Cyp26b1: (TS22, RNA in situ) PMID:14681479
- Cyp2b10: (TS28, RT-PCR) PMID:22154759; (TS25, RT-PCR) PMID:22154759
- Cyp2b19 (cytochrome P450, family 2, subfamily b, polypeptide 19): (TS22, RNA in situ) PMID:14681479
- Cyp2u1: (TS28, knock-in reporter) PMID:24194600
- Cyp3a11: (TS28, RT-PCR) PMID:22154759; (TS27, RT-PCR) PMID:22154759; 1 more
- Cyp4a14: (TS28, RT-PCR) PMID:22154759; (TS25, RT-PCR) PMID:22154759; 1 more
- Cyp4f13: (TS22, RNA in situ) PMID:14681479
- Cyp4f16: (TS28, knock-in reporter) PMID:24194600
- Cyp51: (TS23, RNA in situ) PMID:21267068; (TS22, RNA in situ) PMID:14681479
- Cyp7b1: (TS22, RNA in situ) PMID:14681479; (TS28, RT-PCR); 1 more
- Cyren: (TS28, knock-in reporter) PMID:24194600
- D1Pas1: (TS28, knock-in reporter) PMID:24194600
- Daam2: (TS28, knock-in reporter) PMID:24194600
- Dab1: (TS22, RNA in situ) PMID:14681479
- Dach1: (TS28, knock-in reporter) PMID:24194600
- Dad1: (TS28, RT-PCR)
- Dag1: (TS28, RT-PCR)
- Dap3: (TS25, RNA in situ) PMID:11017876
- Dapk1: (TS28, knock-in reporter) PMID:24194600
- Dars1: (TS22, RNA in situ) PMID:14681479
- Dars2: (TS22, RNA in situ) PMID:14681479
- Dbh: (TS22, RNA in situ) PMID:14681479; (TS21, RNA in situ) PMID:17017126
- Dbn1: (TS28, knock-in reporter) PMID:24194600
- Dbr1: (TS23, RNA in situ) PMID:21267068; (TS28, knock-in reporter) PMID:24194600
- Dbt: (TS22, RNA in situ) PMID:14681479
- Dcaf10 (DDB1 and CUL4 associated factor 10): (TS28, knock-in reporter) PMID:24194600
- Dclk2 (doublecortin-like kinase 2): (TS22, RNA in situ) PMID:14681479
- Dcn: (TS22, RNA in situ) PMID:14681479
- Dcps (decapping enzyme, scavenger): (TS28, knock-in reporter) PMID:24194600
- Dctn2: (TS28, knock-in reporter) PMID:24194600
- Dcxr: (TS28, knock-in reporter) PMID:24194600
- Ddc: (TS22, RNA in situ) PMID:14681479
- Ddit3: (TS28, knock-in reporter) PMID:24194600
- Ddx39a: (TS28, knock-in reporter) PMID:24194600
- Ddx3x: (TS28, RT-PCR); (TS22, RNA in situ) PMID:14681479
- Ddx5: (TS22, RNA in situ) PMID:14681479
- Dennd2d (DENN domain containing 2D): (TS28, knock-in reporter) PMID:24194600
- Dgcr2: (TS28, RT-PCR)
- Dhcr24: (TS22, RNA in situ) PMID:14681479; (TS23, RNA in situ) PMID:21267068
- Dhcr7: (TS23, RNA in situ) PMID:21267068
- Dhh: (TS28, RT-PCR)
- Dhrs3: (TS22, RNA in situ) PMID:14681479
- Dhx16: (TS28, knock-in reporter) PMID:24194600
- Dhx29: (TS28, knock-in reporter) PMID:24194600
- Dhx30 (DExH-box helicase 30): (TS28, knock-in reporter) PMID:24194600
- Dhx40: (TS28, knock-in reporter) PMID:24194600
- Dicer1: (TS28, knock-in reporter) PMID:24194600
- Dip2a: (TS28, RT-PCR) PMID:20861081; (TS22, RNA in situ) PMID:14681479
- Dkk3: (TS23, RNA in situ) PMID:21267068; (TS22, RNA in situ) PMID:14681479
- Dld: (TS22, RNA in situ) PMID:14681479; (TS22, RNA in situ) PMID:17626619
- Dlg1: (TS23, RNA in situ) PMID:21267068
- Dlg5: (TS28, knock-in reporter) PMID:24194600
- Dlk1: (TS28, northern) PMID:10950864; (TS28, northern) PMID:8500166; 2 more
- Dll1: (TS22, RNA in situ) PMID:14681479
- Dll4: (TS28, RT-PCR) PMID:10837024
- Dlst: (TS22, RNA in situ) PMID:14681479; (TS22, RNA in situ) PMID:17626619
- Dlx1: (TS22, RNA in situ) PMID:14681479
- Dlx2: (TS22, RNA in situ) PMID:14681479
- Dmac2l: (TS28, knock-in reporter) PMID:24194600
- Dmap1: (TS28, knock-in reporter) PMID:24194600
- Dmp1: (TS28, knock-in reporter) PMID:24194600
- Dmrt3: (TS23, RNA in situ) PMID:21267068; (TS22, RNA in situ) PMID:14681479
- Dnaaf2: (TS28, knock-in reporter) PMID:24194600
- Dnaja1: (TS28, knock-in reporter) PMID:24194600
- Dnaja4 (DnaJ heat shock protein family (Hsp40) member A4): (TS28, knock-in reporter) PMID:24194600
- Dnajb12: (TS28, knock-in reporter) PMID:24194600
- Dnajb3: (TS28, knock-in reporter) PMID:24194600
- Dnajc14: (TS28, knock-in reporter) PMID:24194600
- Dnajc15: (TS23, RNA in situ) PMID:21267068; (TS28, knock-in reporter) PMID:24194600
- Dnajc16: (TS22, RNA in situ) PMID:14681479; (TS28, knock-in reporter) PMID:24194600
- Dnajc18: (TS28, knock-in reporter) PMID:24194600
- Dnajc2: (TS28, RT-PCR)
- Dnajc28: (TS28, knock-in reporter) PMID:24194600
- Dnajc3: (TS28, RT-PCR)
- Dnajc30: (TS28, knock-in reporter) PMID:24194600
- Dnajc7: (TS28, knock-in reporter) PMID:24194600
- Dnajc9: (TS28, knock-in reporter) PMID:24194600
- Dnttip1: (TS28, knock-in reporter) PMID:24194600
- Dock10 (dedicator of cytokinesis 10): (TS23, RNA in situ) PMID:21267068
- Dpm2: (TS28, knock-in reporter) PMID:24194600
- Dpm3: (TS28, knock-in reporter) PMID:24194600
- Dpp8: (TS28, western) PMID:19581630
- Dppa1: (TS28, knock-in reporter) PMID:24194600
- Dpyd: (TS22, RNA in situ) PMID:14681479
- Dpysl3: (TS22, RNA in situ) PMID:14681479
- Dram2: (TS28, knock-in reporter) PMID:24194600
- Drc8 (dynein regulatory complex subunit 8): (TS28, knock-in reporter) PMID:24194600
- Drd1: (TS28, RT-PCR)
- Drd2: (TS28, RT-PCR)
- Drd3: (TS28, RT-PCR)
- Drd4: (TS28, RT-PCR)
- Drg1: (TS23, RNA in situ) PMID:21267068; (TS22, RNA in situ) PMID:14681479
- Drp2: (TS28, RT-PCR)
- Dsc2: (TS28, RT-PCR)
- Dse: (TS28, knock-in reporter) PMID:24194600
- Dst: (TS28, knock-in reporter) PMID:24194600
- Dstn: (TS28, knock-in reporter) PMID:24194600
- Dtymk: (TS22, RNA in situ) PMID:14681479
- Dusp1: (TS22, RNA in situ) PMID:14681479
- Dusp14: (TS22, RNA in situ) PMID:14681479
- Dusp16 (dual specificity phosphatase 16): (TS22, RNA in situ) PMID:14681479
- Dvl1: (TS23, RNA in situ) PMID:21267068
- Dvl2: (TS28, RT-PCR)
- Dvl3: (TS28, RT-PCR)
- Dync1i1: (TS23, RNA in situ) PMID:21267068
- Dyrk1a (dual-specificity tyrosine phosphorylation regulated kinase 1a): (TS28, RT-PCR) PMID:8975710; (TS22, RNA in situ) PMID:12466854
- E2f4: (TS27, RT-PCR) PMID:15537664; (TS28, RT-PCR) PMID:15537664
- E2f6: (TS22, RNA in situ) PMID:14681479
- Eaf1: (TS28, knock-in reporter) PMID:24194600
- Ece1: (TS28, northern) PMID:10811845
- Ece2: (TS28, northern) PMID:10811845
- Ech1: (TS22, RNA in situ) PMID:14681479
- Echs1: (TS22, RNA in situ) PMID:14681479; (TS23, RNA in situ) PMID:21267068
- Ecrg4: (TS28, RT-PCR) PMID:21349154
- Eda2r: (TS28, RT-PCR) PMID:14749376
- Edc4: (TS28, RT-PCR) PMID:15537664; (TS27, RT-PCR) PMID:15537664
- Edn1 (endothelin 1): (TS28, RT-PCR)
- Ednra: (TS28, knock-in reporter) PMID:24194600
- Eef1a1: (TS28, RT-PCR)
- Eef1a2: (TS28, RT-PCR)
- Eef1akmt2: (TS28, knock-in reporter) PMID:24194600
- Eef1b2: (TS28, RT-PCR) PMID:24589776; (TS27, RT-PCR) PMID:24589776
- Efcab14 (EF-hand calcium binding domain 14): (TS28, knock-in reporter) PMID:24194600
- Efemp1 (epidermal growth factor-containing fibulin-like extracellular matrix protein 1): (TS28, knock-in reporter) PMID:24194600
- Efemp2: (TS28, knock-in reporter); (TS28, RT-PCR)
- Efhd1: (TS23, RNA in situ) PMID:21267068
- Efna1: (TS22, RNA in situ) PMID:14681479
- Efna5: (TS22, RNA in situ) PMID:14681479
- Efnb1 (ephrin B1): (TS22, RNA in situ) PMID:14681479
- Efs: (TS28, RT-PCR)
- Ehd3: (TS23, RNA in situ) PMID:21267068
- Ei24: (TS28, RT-PCR)
- Eif1ad: (TS28, knock-in reporter) PMID:24194600
- Eif1b: (TS28, knock-in reporter) PMID:24194600
- Eif4h: (TS28, knock-in reporter) PMID:24194600
- Elavl1: (TS28, knock-in reporter) PMID:24194600
- Elavl2: (TS28, RT-PCR)
- Elf2: (TS22, RNA in situ) PMID:14681479
- Elf4: (TS22, RNA in situ) PMID:14681479
- Elfn1: (TS28, knock-in reporter) PMID:24194600
- Elk3: (TS22, RNA in situ) PMID:11287193; (TS22, RNA in situ) PMID:14681479
- Elmo3: (TS28, RT-PCR) PMID:15537664; (TS27, RT-PCR) PMID:15537664
- Elmod2 (ELMO/CED-12 domain containing 2): (TS28, knock-in reporter) PMID:24194600
- Eloc: (TS23, RNA in situ) PMID:21267068
- Elof1: (TS28, knock-in reporter) PMID:24194600
- Elovl5 (ELOVL fatty acid elongase 5): (TS22, RNA in situ) PMID:14681479
- Elovl6: (TS22, RNA in situ) PMID:14681479
- Emb: (TS23, RNA in situ) PMID:21267068
- Emc10: (TS28, knock-in reporter) PMID:24194600
- Emc8 (ER membrane protein complex subunit 8): (TS28, knock-in reporter) PMID:24194600
- Emg1: (TS28, knock-in reporter) PMID:24194600
- Emilin1: (TS28, RT-PCR) PMID:14996434
- Emilin2: (TS28, RT-PCR) PMID:14996434
- En1: (TS28, RT-PCR)
- En2 (engrailed 2): (TS28, RT-PCR)
- Enc1: (TS22, RNA in situ) PMID:14681479
- Enkd1: (TS27, RT-PCR) PMID:15537664; (TS28, RT-PCR) PMID:15537664
- Eno1 (enolase 1, alpha non-neuron): (TS22, RNA in situ) PMID:14681479; (TS22, RNA in situ) PMID:17626619
- Eno2: (TS22, RNA in situ) PMID:17626619; (TS28, RT-PCR)
- Eno3 (enolase 3, beta muscle): (TS22, RNA in situ) PMID:14681479; (TS22, RNA in situ) PMID:17626619; 1 more
- Enox1: (TS28, knock-in reporter) PMID:24194600
- Enpp1: (TS22, RNA in situ) PMID:14681479
- Enpp5 (ectonucleotide pyrophosphatase/phosphodiesterase 5): (TS28, knock-in reporter) PMID:24194600
- Entpd4: (TS22, RNA in situ) PMID:14681479
- Ep400: (TS28, knock-in reporter) PMID:24194600
- Epas1 (endothelial PAS domain protein 1): (TS23, RNA in situ) PMID:9545558; (TS23, RNA in situ) PMID:21267068; 2 more
- Epb41: (TS28, knock-in reporter) PMID:24194600
- Epb41l1: (TS28, knock-in reporter) PMID:24194600
- Epb41l4a (erythrocyte membrane protein band 4.1 like 4a): (TS28, knock-in reporter) PMID:24194600
- Epha7: (TS22, RNA in situ) PMID:14681479
- Ephb4 (Eph receptor B4): (TS28, RT-PCR)
- Eps8: (TS23, RNA in situ) PMID:21267068; (TS28, RT-PCR) PMID:14565974; 1 more
- Eps8l1 (EPS8 signaling adaptor L1): (TS28, knock-in reporter) PMID:24194600; (TS28, RT-PCR) PMID:14565974
- Eps8l2: (TS24, RNA in situ) PMID:14565974; (TS28, RT-PCR) PMID:14565974
- Eps8l3: (TS28, RT-PCR) PMID:14565974
- Erap1: (TS28, RT-PCR)
- Eras: (TS28, RT-PCR) PMID:28117393
- Erbb2: (TS28, RT-PCR); (TS21, immunohistochemistry) PMID:7887448
- Erc1: (TS28, knock-in reporter) PMID:24194600
- Erc2: (TS23, RNA in situ) PMID:21267068
- Erf: (TS28, knock-in reporter) PMID:24194600
- Erg: (TS28, immunohistochemistry) PMID:21060730; (TS22, immunohistochemistry) PMID:21060730; 1 more
- Erh: (TS22, RNA in situ) PMID:14681479
- Ermp1: (TS28, knock-in reporter) PMID:24194600
- Esco2: (TS22, RNA in situ) PMID:14681479
- Esd: (TS22, RNA in situ) PMID:14681479
- Esr1: (TS28, RT-PCR)
- Esrp2: (TS27, RT-PCR) PMID:15537664; (TS28, RT-PCR) PMID:15537664
- Esrra: (TS28, knock-in reporter) PMID:24194600
- Esrrb (estrogen related receptor, beta): (TS22, RNA in situ) PMID:18179891
- Esrrg: (TS22, immunohistochemistry) PMID:21138943; (TS28, RT-PCR); 1 more
- Etfdh: (TS22, RNA in situ) PMID:14681479
- Etnk1: (TS23, RNA in situ) PMID:21267068
- Ets1: (TS22, RNA in situ) PMID:14681479
- Ets2: (TS22, RNA in situ) PMID:12466854
- Etv6: (TS22, RNA in situ) PMID:14681479
- Eva1c: (TS22, RNA in situ) PMID:12466854
- Exoc3l: (TS23, RNA in situ) PMID:21267068
- Exoc8: (TS28, knock-in reporter) PMID:24194600
- Exosc8: (TS28, knock-in reporter) PMID:24194600
- Ext2: (TS22, RNA in situ) PMID:14681479
- Extl3: (TS28, northern) PMID:14618397; (TS22, RNA in situ) PMID:14681479
- Ezh2: (TS28, RT-PCR)
- Ezr: (TS28, RT-PCR)
- F2: (TS28, RT-PCR) PMID:15265030
- F2rl1: (TS28, RT-PCR) PMID:20152175
- F7: (TS28, RT-PCR)
- F8: (TS28, RT-PCR)
- Fabp3: (TS28, RT-PCR)
- Fabp6: (TS28, RT-PCR)
- Fadd: (TS28, RT-PCR)
- Fads1: (TS22, RNA in situ) PMID:14681479; (TS28, knock-in reporter) PMID:24194600; 1 more
- Fads2: (TS22, RNA in situ) PMID:14681479
- Faf1: (TS28, RT-PCR)
- Fah: (TS22, RNA in situ) PMID:14681479
- Faim2: (TS28, RT-PCR)
- Fam110c: (TS23, RNA in situ) PMID:21267068
- Fam114a2: (TS22, RNA in situ) PMID:14681479
- Fam120b: (TS28, knock-in reporter) PMID:24194600
- Fam13b: (TS28, knock-in reporter) PMID:24194600
- Fam181a: (TS28, RT-PCR) PMID:26407640
- Fam181b: (TS28, RT-PCR) PMID:26407640
- Fam20c: (TS28, knock-in reporter) PMID:24194600
- Fam217b: (TS28, knock-in reporter) PMID:24194600
- Fas: (TS28, RT-PCR)
- Fasl (Fas ligand): (TS28, RT-PCR)
- Fasn: (TS22, RNA in situ) PMID:14681479
- Fastkd2: (TS23, RNA in situ) PMID:21267068
- Fastkd5: (TS28, knock-in reporter) PMID:24194600
- Fbp2: (TS28, RT-PCR)
- Fbxl16: (TS28, knock-in reporter) PMID:24194600
- Fbxl20: (TS28, knock-in reporter) PMID:24194600
- Fbxl8 (F-box and leucine-rich repeat protein 8): (TS27, RT-PCR) PMID:15537664; (TS28, RT-PCR) PMID:15537664
- Fbxl9: (TS28, RT-PCR) PMID:15537664; (TS27, RT-PCR) PMID:15537664
- Fbxo11: (TS24, immunohistochemistry) PMID:17035249; (TS28, knock-in reporter) PMID:24194600; 1 more
- Fbxo30: (TS28, knock-in reporter) PMID:24194600
- Fbxo31: (TS28, knock-in reporter) PMID:24194600
- Fbxo41 (F-box protein 41): (TS28, knock-in reporter) PMID:24194600
- Fbxw9: (TS28, knock-in reporter) PMID:24194600
- Fdft1: (TS22, RNA in situ) PMID:14681479
- Fdps: (TS23, RNA in situ) PMID:21267068; (TS22, RNA in situ) PMID:14681479
- Fdx1: (TS22, RT-PCR) PMID:7588219; (TS23, RT-PCR) PMID:7588219; 1 more
- Fdxacb1: (TS28, knock-in reporter) PMID:24194600
- Fgd1: (TS28, RT-PCR)
- Fgf1: (TS22, RNA in situ) PMID:14681479
- Fgf2: (TS22, RNA in situ) PMID:14681479
- Fgf5: (TS22, RNA in situ) PMID:14681479
- Fgf9: (TS28, knock-in reporter) PMID:24194600; (TS28, RT-PCR)
- Fgfr1: (TS28, RT-PCR)
- Fgfr2: (TS24, RNA in situ) PMID:7655084; (TS22, RNA in situ) PMID:16123981; 3 more
- Fgfr4: (TS22, RNA in situ) PMID:14681479; (TS22, RNA in situ) PMID:1723680
- Fh1: (TS22, RNA in situ) PMID:14681479; (TS22, RNA in situ) PMID:17626619
- Filip1: (TS23, RNA in situ) PMID:21267068
- Fitm2: (TS28, knock-in reporter) PMID:24194600
- Fkbp3: (TS22, RNA in situ) PMID:14681479
- Fkbp5 (FK506 binding protein 5): (TS28, RT-PCR); (TS28, knock-in reporter) PMID:24194600
- Fkbpl: (TS28, knock-in reporter) PMID:24194600
- Flcn: (TS28, RT-PCR) PMID:19850877
- Fli1: (TS22, RNA in situ) PMID:12466854
- Flot1: (TS22, RNA in situ) PMID:14681479
- Flot2: (TS28, RT-PCR)
- Flt1: (TS28, RT-PCR)
- Flywch1: (TS28, knock-in reporter) PMID:24194600
- Fmc1: (TS28, knock-in reporter) PMID:24194600
- Fmo2: (TS22, RNA in situ) PMID:14681479
- Fn1: (TS24, immunohistochemistry) PMID:8937746
- Fndc3b: (TS28, knock-in reporter) PMID:24194600
- Fndc7: (TS28, knock-in reporter) PMID:24194600
- Fnta: (TS28, RT-PCR); (TS28, knock-in reporter) PMID:24194600
- Fos (Fos proto-oncogene, AP-1 transcription factor subunit): (TS28, RT-PCR)
- Fosl2: (TS27, RNA in situ) PMID:7700631; (TS23, RNA in situ) PMID:21267068; 1 more
- Foxa1: (TS22, RNA in situ) PMID:8187630
- Foxa2: (TS22, RNA in situ) PMID:8187630
- Foxa3: (TS22, RNA in situ) PMID:8187630
- Foxc1: (TS28, RNase protection) PMID:9767123
- Foxd1: (TS22, RNA in situ) PMID:14681479
- Foxo1 (forkhead box O1): (TS28, knock-in reporter) PMID:24194600
- Foxo3: (TS28, knock-in reporter) PMID:24194600
- Foxp1: (TS28, knock-in reporter) PMID:24194600
- Foxs1 (forkhead box S1): (TS24, RT-PCR) PMID:18288644
- Fpgs: (TS28, RT-PCR)
- Fras1: (TS28, RT-PCR) PMID:17462874
- Frem1: (TS28, RT-PCR) PMID:17462874
- Frem2 (Fras1 related extracellular matrix protein 2): (TS28, RT-PCR) PMID:17462874
- Frk: (TS28, RT-PCR)
- Frmd4b: (TS28, knock-in reporter) PMID:24194600
- Frs2: (TS28, knock-in reporter) PMID:24194600
- Frzb: (TS28, RT-PCR); (TS22, RNA in situ) PMID:14681479; 1 more
- Fscn1: (TS28, knock-in reporter) PMID:24194600
- Fstl1: (TS28, RT-PCR) PMID:20861081
- Fth1: (TS28, knock-in reporter) PMID:24194600
- Furin: (TS28, knock-in reporter) PMID:24194600
- Fyn: (TS22, RNA in situ) PMID:14681479
- Fzd1: (TS28, RT-PCR); (TS28, knock-in reporter)
- Fzd10: (TS28, RT-PCR); (TS28, RT-PCR) PMID:22266179
- Fzd2: (TS28, knock-in reporter) PMID:24194600
- Fzd3: (TS22, RNA in situ) PMID:14681479; (TS23, RNA in situ) PMID:21267068
- Fzd4: (TS28, knock-in reporter) PMID:24194600; (TS22, RNA in situ) PMID:14681479; 1 more
- Fzd5: (TS28, RT-PCR) PMID:22266179; (TS28, knock-in reporter) PMID:24194600
- Fzd6: (TS28, RT-PCR)
- Fzd7: (TS28, RT-PCR) PMID:22266179
- Fzd8: (TS28, RT-PCR) PMID:22266179; (TS28, RT-PCR); 1 more
- G3bp1: (TS28, knock-in reporter) PMID:24194600
- Gaa: (TS28, RNA in situ) PMID:10233847
- Gabarapl2: (TS28, knock-in reporter) PMID:24194600
- Gabbr1: (TS28, RT-PCR); (TS28, knock-in reporter)
- Gabpa (GA repeat binding protein, alpha): (TS22, RNA in situ) PMID:12466854; (TS22, RNA in situ) PMID:14681479
- Gabra3: (TS28, RT-PCR)
- Gabra4: (TS28, RT-PCR)
- Gabrb1: (TS22, RNA in situ) PMID:17953485; (TS22, RNA in situ) PMID:14681479
- Gabrq: (TS28, RT-PCR)
- Gad1 (glutamate decarboxylase 1): (TS28, RT-PCR)
- Gadd45g: (TS22, RNA in situ) PMID:14681479
- Gal (galanin and GMAP prepropeptide): (TS28, RT-PCR)
- Galk1 (galactokinase 1): (TS22, RNA in situ) PMID:14681479
- Galk2: (TS22, RNA in situ) PMID:14681479
- Galnt1: (TS22, RNA in situ) PMID:14681479
- Galnt17: (TS28, knock-in reporter) PMID:24194600
- Galnt18: (TS22, RNA in situ) PMID:14681479
- Galnt3: (TS22, RNA in situ) PMID:14681479
- Galnt7: (TS22, RNA in situ) PMID:14681479; (TS23, RNA in situ) PMID:21267068
- Galr1: (TS28, RT-PCR)
- Ganab: (TS22, RNA in situ) PMID:14681479
- Gap43: (TS26, immunohistochemistry) PMID:10357937
- Gapdh: (TS22, RNA in situ) PMID:14681479; (TS22, RNA in situ) PMID:17626619
- Gars1: (TS22, RNA in situ) PMID:14681479
- Gart: (TS22, RNA in situ) PMID:14681479; (TS22, RNA in situ) PMID:12466854
- Gas1: (TS28, RT-PCR); (TS22, RNA in situ) PMID:11356029; 1 more
- Gas5: (TS22, RNA in situ) PMID:14681479
- Gask1b: (TS23, RNA in situ) PMID:21267068
- Gata2: (TS28, knock-in reporter) PMID:24194600; (TS22, RNA in situ) PMID:14681479
- Gata3: (TS22, RNA in situ) PMID:14681479
- Gata4: (TS28, knock-in reporter) PMID:30530745
- Gba1: (TS28, RNA in situ) PMID:11749048; (TS22, RNA in situ) PMID:14681479
- Gcat: (TS22, RNA in situ) PMID:14681479
- Gcdh: (TS28, RT-PCR)
- Gch1: (TS22, RNA in situ) PMID:14681479
- Gck: (TS22, RNA in situ) PMID:17626619; (TS28, RT-PCR)
- Gclc: (TS22, RNA in situ) PMID:14681479
- Gcnt1: (TS22, RNA in situ) PMID:14681479
- Gcsam: (TS28, RT-PCR)
- Gda: (TS22, RNA in situ) PMID:14681479
- Gdf1: (TS28, northern) PMID:2034669
- Gdf9: (TS22, immunohistochemistry) PMID:19505950; (TS28, RT-PCR) PMID:19505950; 2 more
- Gdi2: (TS22, RNA in situ) PMID:14681479
- Gdnf: (TS28, RT-PCR)
- Gem: (TS23, RNA in situ) PMID:21267068
- Gfod1: (TS28, knock-in reporter) PMID:24194600
- Gfod2: (TS28, RT-PCR) PMID:15537664; (TS27, RT-PCR) PMID:15537664; 1 more
- Gfpt1: (TS28, knock-in reporter) PMID:24194600
- Gfra4: (TS28, RT-PCR) PMID:10860579; (TS28, northern) PMID:10860579; 1 more
- Gga1: (TS28, knock-in reporter) PMID:24194600
- Ghitm: (TS28, northern) PMID:16412389; (TS22, RNA in situ) PMID:14681479
- Ghr: (TS28, RT-PCR); (TS28, knock-in reporter) PMID:24194600
- Gimap8: (TS28, knock-in reporter) PMID:24194600
- Ginm1: (TS28, knock-in reporter) PMID:24194600
- Gja1: (TS22, RNA in situ) PMID:14681479
- Gjc1: (TS28, knock-in reporter) PMID:24194600
- Gla: (TS22, RNA in situ) PMID:14681479; (TS28, RT-PCR); 1 more
- Glb1: (TS22, RNA in situ) PMID:14681479
- Glrb: (TS22, RNA in situ) PMID:14681479
- Glrp1: (TS28, RT-PCR)
- Glrx2: (TS22, RNA in situ) PMID:14681479
- Glul: (TS22, RNA in situ) PMID:14681479
- Gm20186: (TS22, RNA in situ) PMID:14681479
- Gmppa: (TS28, northern) PMID:24035193
- Gmps: (TS22, RNA in situ) PMID:14681479
- Gna11: (TS28, knock-in reporter) PMID:24194600
- Gna13: (TS28, knock-in reporter) PMID:24194600
- Gnai2: (TS22, RNA in situ) PMID:14681479
- Gnao1: (TS28, knock-in reporter) PMID:24194600
- Gnb1: (TS28, RT-PCR)
- Gnpda2: (TS28, knock-in reporter) PMID:24194600
- Golga3: (TS28, knock-in reporter) PMID:24194600
- Golga7: (TS28, knock-in reporter) PMID:24194600
- Gosr2: (TS28, knock-in reporter) PMID:24194600
- Got1: (TS23, RNA in situ) PMID:21267068; (TS22, RNA in situ) PMID:14681479
- Got2: (TS22, RNA in situ) PMID:14681479
- Gpam: (TS22, RNA in situ) PMID:14681479
- Gpc4: (TS23, RNA in situ) PMID:7657705; (TS21, RNA in situ) PMID:7657705; 1 more
- Gpd2: (TS22, RNA in situ) PMID:14681479
- Gpi1: (TS22, RNA in situ) PMID:14681479; (TS22, RNA in situ) PMID:17626619
- Gpr137b: (TS28, knock-in reporter) PMID:24194600
- Gpr151: (TS28, RT-PCR)
- Gpr19: (TS28, RT-PCR)
- Gpr20: (TS28, knock-in reporter) PMID:24194600
- Gpr22: (TS28, knock-in reporter) PMID:24194600
- Gpr37: (TS28, RT-PCR)
- Gpr6: (TS28, RT-PCR)
- Gpr65: (TS28, RT-PCR)
- Gpr83: (TS28, RT-PCR)
- Gpr84: (TS28, knock-in reporter) PMID:24194600
- Gprc5b: (TS28, knock-in reporter) PMID:24194600
- Gps1: (TS28, western) PMID:15183309
- Gpx1: (TS22, RNA in situ) PMID:14681479; (TS28, knock-in reporter) PMID:24194600
- Gpx3: (TS22, RNA in situ) PMID:14681479
- Gpx4: (TS22, RNA in situ) PMID:14681479; (TS23, RNA in situ) PMID:16458079
- Gpx6: (TS22, RNA in situ) PMID:14681479
- Gpx7 (glutathione peroxidase 7): (TS22, RNA in situ) PMID:14681479
- Gpx8: (TS22, RNA in situ) PMID:14681479
- Grb10: (TS22, RNA in situ) PMID:12829789; (TS22, immunohistochemistry) PMID:12829789
- Grb2: (TS28, RT-PCR)
- Grcc10: (TS28, knock-in reporter) PMID:24194600
- Grhpr: (TS22, RNA in situ) PMID:14681479; (TS23, RNA in situ) PMID:21267068
- Gria2: (TS28, RT-PCR)
- Gria3: (TS28, RT-PCR)
- Grid1: (TS28, RT-PCR)
- Grik5: (TS28, knock-in reporter); (TS28, RT-PCR)
- Grin2c: (TS28, RT-PCR)
- Grin3a: (TS28, knock-in reporter) PMID:24194600
- Grk3: (TS23, RNA in situ) PMID:21267068
- Grk5: (TS28, RT-PCR); (TS28, knock-in reporter); 1 more
- Grm3: (TS22, RNA in situ) PMID:14681479; (TS22, RNA in situ) PMID:17953485; 1 more
- Grm7: (TS28, RT-PCR)
- Grpel1 (GrpE-like 1, mitochondrial): (TS23, RNA in situ) PMID:21267068
- Gsc: (TS28, RT-PCR) PMID:9598346
- Gsdme: (TS28, RT-PCR)
- Gsk3b: (TS28, knock-in reporter); (TS28, RT-PCR)
- Gsn: (TS28, western) PMID:9819354; (TS22, RNA in situ) PMID:14681479
- Gspt2: (TS28, knock-in reporter) PMID:24194600
- Gsta4: (TS22, RNA in situ) PMID:14681479
- Gstm1: (TS22, RNA in situ) PMID:14681479
- Gstm2: (TS22, RNA in situ) PMID:14681479
- Gstm7: (TS22, RNA in situ) PMID:14681479
- Gstt2: (TS28, RT-PCR)
- Gucy1a1: (TS22, RNA in situ) PMID:14681479
- Gucy1a2: (TS22, RNA in situ) PMID:14681479
- Gucy1b1: (TS22, RNA in situ) PMID:14681479
- Gusb: (TS22, RNA in situ) PMID:14681479
- Gys1: (TS22, RNA in situ) PMID:14681479
- H1f10 (H1.10 linker histone): (TS28, knock-in reporter) PMID:24194600; (TS21, immunohistochemistry) PMID:28766996
- H2-D1 (histocompatibility 2, D region locus 1): (TS28, RT-PCR)
- H2-DMa: (TS28, RT-PCR)
- H2-DMb1: (TS28, RT-PCR)
- H2bc4: (TS22, RNA in situ) PMID:14681479
- H3f3b: (TS28, knock-in reporter) PMID:24194600
- Hacd3: (TS28, RT-PCR) PMID:17431699
- Hacl1: (TS28, knock-in reporter) PMID:24194600
- Hadh: (TS23, RNA in situ) PMID:21267068; (TS22, RNA in situ) PMID:14681479; 1 more
- Hadha: (TS22, RNA in situ) PMID:14681479
- Hagh: (TS22, RNA in situ) PMID:14681479
- Hand1: (TS28, RNase protection) PMID:7649392; (TS22, RNA in situ) PMID:14681479
